sh3rf1
Homo sapiens, Harmonizome dataset GeneRIF Biological Term Annotations

SH3 domain containing ring finger 1. This gene encodes a protein containing an N-terminus RING-finger, four SH3 domains, and a region implicated in binding of the Rho GTPase Rac. Via the RING-finger, the encoded protein has been shown to function as an ubiquitin-protein ligase involved in protein sorting at the trans-Golgi network. The encoded protein may also act as a scaffold for the c-Jun N-terminal kinase signaling pathway, facilitating the formation of a functional signaling module. [provided by RefSeq, Jul 2008] (NCBI Entrez Gene Database, 57630)

Set type: biological term
Association: gene-biological term associations from literature-supported statements describing functions of genes
Measurement: association by literature curation

Genes (2):
CDK6, SH3RF1
